response to decreased oxygen levels
Bos taurus, Gene Ontology annotations

Any process that results in a change in state or activity of a cell or an organism (in terms of movement, secretion, enzyme production, gene expression, etc.) as a result of a stimulus reflecting a decline in the level of oxygen.

Identifier: GO:0036293
Synonyms: response to lowered oxygen levels
Parent terms: is a response to oxygen levels
Child terms with annotated genes: response to hypoxia (87); cellular response to decreased oxygen levels (47); response to oxygen-glucose deprivation (1)
Aspect: biological process
Evidence codes: IEA electronic annotation; ISS sequence or structural similarity

Genes annotated directly (2):
- TRPC2 (transient receptor potential channel 2): involved in, IEA; ISS
- NPPC (natriuretic peptide C): involved in, IEA

Further genes annotated to more specific terms (88):
PTGS2, ITPR2, FABP1, DDIT4, CIAO3, VEGFB, A0AAF6ZDH4, OPRD1, AQP1, NDRG1, BBC3, ALAS2, MMP2, HIF3A, A0AAF6YHR7, RYR2, PIN1, ADO, GATA6, ANGPT4, SLC8A3, PML, ADA, TERT, PMAIP1,
PICK1, LONP1, ARNT, SMAD3, MYOCD, CLDN3, VEGFA, KCNMA1, NGB, P4HB, TWIST1, UBQLN1, ALKBH5, UCP2, MT3, SRF, HSP90B1, USF1, ASCL2, TH, NKX3-1, LOXL2, LIMD1, HIF1A, TM9SF4,
A0AAA9S9T4, ATF2, PTGIS, CITED2, EGR1, TIGAR, MYC, ADAM17, AK4, NOTCH1, COXFA4L2, MAPK1, FUNDC1, CHRNA4, EP300, ANG, RYR1, AJUBA, NOS1, CPEB2, PGK1, PDK1, CHRNB2, SIRT1, PGF,
ARNT2, MDM2, NFE2L2, TGFB1, MTOR, EGLN1, CXCR4, FAM162A, NOP53, MGARP, HP1BP3, SIRT2, CHRNA7
